Organism: Rattus norvegicus
Source: Rat Genome Database disease ontology annotations
Evidence codes: ISO sequence orthology

Genes annotated directly (4):
- Serpinh1 (serpin family H member 1): ISO from ClinVar PMID:25741868 | susceptibility, ISO from OMIM
- Mmp8 (matrix metallopeptidase 8): ISO from ClinVar
- F3 (coagulation factor III, tissue factor): ISO PMID:19012190
- Tfpi (tissue factor pathway inhibitor): ISO PMID:19012190

Disease: preterm premature rupture of the membranes
A female reproductive system disease characterized by rupture of chorioamniotic membranes before 37 weeks of gestation.
Identifier: DOID:0111144
Synonyms: PPROM; preterm premature rupture of fetal membranes; preterm PROM (pregnancy)
Parent terms: is a female reproductive system disease; is a Fetal Membranes, Premature Rupture
